LINC02146
Homo sapiens, Enrichr library lncHUB lncRNA Co-Expression

Set type: genes whose expression correlates most with the named gene across public RNA-seq samples
Resource: https://amp.pharm.mssm.edu/lnchub/

Genes (100):
BECN2, CABP2, CCDC116, CCT8L2, CDCP2, CIMAP1A, DEFB113, DEFB136, DNAJB8, DRC11L, DUX4, ELOA3BP, ELOA3DP, ELOA3P, FAM47B, FOXD4L4, GOLGA6L2, GOLGA6L22, GOLGA6L6, GPR148, H1-8, IFNA14, IFNA4, IQCF2, IRGC,
KIF2B, KRTAP10-9, LITAFD, MRGPRG, OR10AG1, OR10C1, OR10G9, OR10H5, OR10K1, OR10K2, OR10Z1, OR13C8, OR14J1, OR1A1, OR1S1, OR1S2, OR2A5, OR2AJ1, OR2F2, OR2J1, OR2M2, OR2T1, OR4C16, OR4E2, OR4K17,
OR4X1, OR51A4, OR51M1, OR52M1, OR5A2, OR5AR1, OR5AS1, OR5H14, OR5K4, OR5P2, OR5W2, OR6F1, OR6J1, OR6K6, OR8B12, OR8D1, OR8U3, PRKACG, SPATA31D4, SPEM2, SUN5, TAS2R16, TBC1D26, TBC1D28, TTLL8,
USP17L10, USP17L11, USP17L12, USP17L13, USP17L15, USP17L17, USP17L18, USP17L19, USP17L2, USP17L20, USP17L21, USP17L22, USP17L23, USP17L24, USP17L25, USP17L26, USP17L27, USP17L28, USP17L29, USP17L30, USP17L5, USP17L7, VN1R4, ZCCHC13, ZNRF4
